HP_LOW_FRUSTRATION_TOLERANCE
Homo sapiens, MSigDB 2026.2.Hs, Human Phenotype Ontology

Low frustration tolerance. The feeling of frustration can be defined as an emotional reaction that occurs when a desired goal is not achieved. Frustration intolerance is defined as an age-inappropriate response to frustration, characterized by crying or temper tantrums in children, or aggressive or other maladaptive behaviors. []

Exact source: HP:0000744

Members (28):
- ZFX (zinc finger protein X-linked)
- MAOA (monoamine oxidase A)
- OPHN1 (oligophrenin 1)
- PUF60 (poly(U) binding splicing factor 60)
- POGZ (pogo transposable element derived with ZNF domain)
- LRRK2 (leucine rich repeat kinase 2)
- VPS35 (VPS35 retromer complex component)
- CNTNAP2 (contactin associated protein 2)
- CACHD1 (cache domain containing 1)
- KMT2A (lysine methyltransferase 2A)
- GNB2 (G protein subunit beta 2)
- KDM5C (lysine demethylase 5C)
- EIF4G1 (eukaryotic translation initiation factor 4 gamma 1)
- GIGYF2 (GRB10 interacting GYF protein 2)
- SGSM3 (small G protein signaling modulator 3)
- SNCA (synuclein alpha)
- GBA1 (glucosylceramidase beta 1)
- MED12 (mediator complex subunit 12)
- NAV3 (neuron navigator 3)
- FAM177A1 (family with sequence similarity 177 member A1)
- GATAD2B (GATA zinc finger domain containing 2B)
- RNU5B-1 (RNA, U5B small nuclear 1)
- SMARCA2 (SWI/SNF related BAF chromatin remodeling complex subunit ATPase 2)
- LRRC7 (leucine rich repeat containing 7)
- PPP2R5D (protein phosphatase 2 regulatory subunit B'delta)
- DNAJC13 (DnaJ heat shock protein family (Hsp40) member C13)
- TRA2B (transformer 2 beta homolog)
- FEM1B (fem-1 homolog B)
